microRNA set: GGAGAGC
Species: Mus musculus
Database: miEAA, miRBase Seed family mature

microRNAs (1):
mmu-miR-7216-5p
